Disease: facioscapulohumeral muscular dystrophy 4
Species: Mus musculus
Database: Alliance of Genome Resources disease annotations
Description: A facioscapulohumeral muscular dystrophy characterized by adult onset of progressive muscle weakness of the face and upper extremity muscles with disease progression that has material basis in the combination of a heterozygous mutation in the DNMT3B gene on chromosome 20q11 and presence of a haplotype on chromosome 4 that is permissive for DUX4 expression.
Identifier: DOID:0060918
Synonyms: facioscapulohumeral muscular dystrophy 4, digenic; facioscapulohumeral muscular dystrophy type 4; FSHD4
Parent terms: is a digenic disease; is a facioscapulohumeral muscular dystrophy
Evidence codes: IEA electronic annotation

Associated genes (1):
- Dnmt3b (DNA methyltransferase 3B): implicated via orthology, IEA based on DNMT3B (Hsa)
